positive regulation of gene expression (GO:0010628)
Caenorhabditis elegans, WormEnrichr library GO Biological Process AutoRIF

Set type: genes linked to the term through PubMed papers that mention both

Genes (35):
- mrp-1 (ABC-type glutathione-S-conjugate transporter)
- jmjd-1.2 (JmjC domain-containing protein;Lysine-specific demethylase 7 homolog)
- daf-4 (Cell surface receptor daf-4;Serine/threonine-protein kinase receptor;receptor protein serine/threonine kinase)
- elt-2 (Transcription factor elt-2)
- jmjd-3.1 (JmjC domain-containing protein;Lysine-specific demethylase jmjd-3.1)
- egl-1 (Programmed cell death activator egl-1)
- ced-4 (Cell death protein 4)
- unc-2 (Voltage-dependent calcium channel type A subunit alpha-1)
- skn-1 (BZIP domain-containing protein;Protein skinhead-1)
- nrde-1 (Dynein regulatory complex subunit 7;SWIM-type domain-containing protein)
- drh-1 (Helicase ATP-binding domain-containing protein;RNA helicase)
- mlt-10 (Molting protein mlt-10)
- lin-3 (EGF-like domain-containing protein;Protein lin-3)
- sma-6 (Serine/threonine-protein kinase receptor sma-6)
- clec-60 (VWFA domain-containing protein)
- let-23 (Receptor tyrosine-protein kinase let-23;receptor protein-tyrosine kinase)
- ilys-3 (Invertebrate-type lysozyme 3)
- unc-8 (Degenerin unc-8)
- nrde-4 (ANK_REP_REGION domain-containing protein)
- daf-16 (Forkhead box protein O)
- cpr-1 (Gut-specific cysteine proteinase)
- swsn-4 (SWI/SNF chromatin remodeling complex core catalytic subunit swsn-4)
- ced-9 (Apoptosis regulator ced-9)
- ced-3 (Cell death protein 3 subunit p17)
- arf-6 (ADP-ribosylation factor 6)
- sek-1 (Dual specificity mitogen-activated protein kinase kinase sek-1)
- daf-15 (Raptor N-terminal CASPase-like domain-containing protein)
- nrde-3 (Nuclear RNAi defective-3 protein)
- tax-6 (Serine/threonine-protein phosphatase 2B catalytic subunit)
- nrde-2 (Nuclear exosome regulator NRDE2)
- pmk-1 (Mitogen-activated protein kinase pmk-1)
- wee-1.3 (Membrane-associated tyrosine- and threonine-specific cdc2-inhibitory kinase wee-1.3)
- fpn-1.1 (Solute carrier family 40 member)
- mpk-1 (Mitogen-activated protein kinase mpk-1)
- unc-55 (Nuclear hormone receptor unc-55)
